# viability: decreased

Organism: Candida albicans SC5314
Source: Candida Genome Database phenotype annotations

The proportion of cells in a sample that are viable, i.e. able to form colonies. Often measured by spotting aliquots of a dilution series on a plate.

Genes whose perturbation gives this phenotype (8):
- MDM34 (ERMES complex subunit): null, homozygous diploid, classical genetics PMID:27303738
- MMM1: null, homozygous diploid, classical genetics PMID:27303738
- CDC53 (cullin): repressible, heterozygous diploid, classical genetics, decreased viability during growth PMID:19270112
- GPH1 (glycogen phosphorylase): null, homozygous diploid, classical genetics, in vivo vaginal colonization assay PMID:36840583
- CDC20 (ubiquitin-protein transferase activating protein): repressible, heterozygous diploid, classical genetics, repressing conditions, supplemented with methionine and cyst PMID:21398510
- GSY1 (glycogen (starch) synthase): null, homozygous diploid, classical genetics, in vivo vaginal colonization assay PMID:36840583
- MDM12: null, homozygous diploid, classical genetics PMID:27303738
- MDM10 (Mdm10p): null, homozygous diploid, classical genetics PMID:27303738
